Transcription factor: AT1G69570 (part 1 of 3)
Species: Arabidopsis thaliana
Database: AGRIS AtRegNet

DAP-seq targets, PMID 27203113 (6375):
AT1G28080, AT5G30852, MTACP-1, AT2G15250, FTSZ2-2, AT4G23500, TRM23, AT1G60890, SPT, RTE1, AT5G16360, TCH2, AT2G17055, AT2G45750, GTE2, AT4G01290, SEC1A, DGK4, ML1, AT4G08695, ERO2, AT4G10650, TBL14, AT2G03490, AT2G43340,
GATL4, AT1G27640, AT2G19806, AT3G28695, AT3G42140, AT4G32378, AT4G26483, AT2G41905, AT4G11200, AT4G21215, AT1G28305, AT1G48745, EIF4A-2, AT5G53680, AT4G37608, AT2G18480, AT1G66100, LCR85, HB23, AT4G22592, LCR5, AT1G62950, AT2G37160, AT5G44568, AT1G75388,
TRM19, MAKR4, AT5G24130, AT2G13170, AT2G11600, ATG18C, AT2G41480, BRL3, AT1G70470, GH9C3, AT3G12020, AT3G53890, PYK10, WOX13, AT3G46990, AT5G60430, AT3G46700, AGP9, AT3G51530, MAPKKK5, AT5G65000, EMB1030, AT3G27360, AT2G39130, AT2G15160,
CLE7, UBQ1, AT3G16650, AT3G24180, NF-YB12, CO, AT2G01372, AT1G33200, SKIP2, bZIP3, AT3G02500, OXS3, ANTR2, AT2G07090, AT5G35798, AT3G45400, ADR1, AT5G24320, AT3G57160, AT1G66180, POLGAMMA1, BBX26, MYB96, AT1G10120, AT4G32600,
CLE17, AT5G34945, AT4G25410, AT3G25630, AT2G39420, GRF11, AT3G30110, AT5G42350, AT3G27700, AT2G13469, AT2G16405, AT3G13370, AT3G25590, AT2G31080, AT4G14096, AT2G05580, AT5G16720, AT5G60400, NAC052, AT2G15410, AT4G10480, AT5G38212, AT3G11230, AT5G42660, ENODL16,
AT2G38680, AT2G15025, AT3G10130, AT2G02050, GONST4, AT1G36060, AT3G16190, MIR849, LRR XI-23, AT3G16210, BAM2, DTA4, GRI, AAP7, AT3G02860, CRK, PUP11, NF-YA5, AT2G11350, AT4G24710, AT2G10620, AT5G58880, AT1G74320, SC3, NAC001,
OSM34, NRPB8B, AT1G53163, GRF5, AT3G54940, BBX28, GATA27, MAKR3, BBX16, AT5G67640, AT2G38070, APRR2, AT1G61420, SAP, MYB100, AT1G11125, GL3, AT4G37235, TFL1, ASD2, AT5G35146, AT2G44130, AT1G44030, AT5G50290, AT5G47730,
SGR9, ROPGEF5, AT1G74860, AT3G29110, AT3G42717, AT3G49950, TT1, AT5G07020, AT4G08078, AT3G17261, SQE6, MP, AT5G64650, GA2OX7, AT2G01460, AT3G16880, AT3G54160, PYR1, SFH3, AT3G28330, ARF10, AT2G27770, ANT1, AT5G41780, AT1G53210,
AT2G13975, AT2G01913, MUG8, AT2G04210, AT5G09445, CEL3, AT3G22275, AT1G63810, CRK1, AT4G34760, AGP10, AT4G30350, AT1G79720, AHL22, CLE43, TPS10, AT3G43620, UMAMIT22, MIR166c, AT1G20823, AT1G08270, AT5G19120, COI1, SDR2, TCX2,
APR2, AT4G09644, AT2G38250, AT3G20360, scpl44, RSL4, AT5G17830, AT3G50665, AT1G07985, AT4G36270, SRS3, AT1G27200, bZIP4, PERK8, AT4G27510, bHLH093, MOS11, AGG3, AT4G14615, ECS1, AT4G08691, IRX14, AT3G30410, TRM15, AT3G18779,
NAC6, AT2G02630, AT3G59110, AT2G11150, AT2G25770, AT4G12810, AT5G36935, IDH2, AT1G36035, AT5G28450, AT5G25240, ATCSLC08, AT5G65250, AT3G49790, AT2G26450, BZIP53, AT1G36960, BSL2, AT2G35820, AT2G43871, CPK28, AT3G45460, NHL25, AT5G17700, AT3G62930,
TRFL6, AT2G24440, AT5G15815, ACA4, AT1G79240, SECA2, FOA1, AT5G18720, AT4G03063, AT5G38570, AT3G29153, TOPP6, UMAMIT32, AT1G37057, AT1G20530, PRX52, AHBP-1B, AT2G19530, AT1G16670, RGXT3, AT5G48800, AT1G10260, PUP5, cPT9, AT4G00350,
CYCD1;1, AT1G56700, AT2G03580, AT5G32410, AT1G68810, AT1G42200, NRAMP1, FIO1, AT5G47940, AT2G05550, CSLG3, AT5G02570, AT4G09965, ALMT9, AT1G54095, AT3G28350, SPL9, AT4G36600, AT5G07620, AT1G34150, RXF12, AT3G43610, KIPK, MPK7, PME3,
AT5G19060, RCI2A, AT5G42053, RIP2, ORP2A, AT1G76892, ARI9, RBP45B, PUB8, AT2G28150, AT1G61350, AT5G22560, AT4G00356, AT2G46600, XYL4, MYB49, AT5G03668, AT4G07915, AT3G24640, ESC, MTHFR1, AT1G31220, AMY2, AT4G07524, AT2G41550,
ATBETAFRUCT4, AT2G46690, YSL3, AT2G06020, LCBK1, AT2G02620, ARA12, AGL15, AT5G47980, AT4G01960, AT1G14910, AT4G33440, CKX7, SUVH1, AT5G35344, AT2G04036, ADS1, BEE1, AT3G29796, AT1G07750, AT1G68238, ECIP1, BLH2, CLL2, AT1G62310,
AT1G34590, GA1, AT2G05600, AT3G05858, DGAT3, AT1G52825, AT2G22760, CIPK7, AT3G19390, PAL3, PSAD-1, AT4G08190, TCH4, ESL1, AGT3, AT5G04310, AT2G25605, AT5G60590, CRLK1, AT2G23440, AT2G24030, RD21A, AT1G76590, WNK2, AACT1,
AT1G42385, NRT2.2, AT5G26730, BGLU17, AT5G33260, AT1G37038, AT5G21030, AT5G46580, AT1G63480, AT5G65300, AT4G19410, AT3G30187, AT5G35280, AT3G12180, AT1G06148, AT1G05430, WPP3, AT3G43450, CAX3, LTP6, TOPP4, AT5G38460, AT3G18640, TPPH, AT2G40233,
AT4G29450, ABCB1, AT3G43575, AT5G43800, AT1G64180, AT2G38995, AT2G20597, AT1G64700, ABI1, AT5G40000, AT2G07530, AT2G15270, AT3G20541, FOLK, AT5G11460, AT1G59550, BGAL8, AT5G37795, GRF1, AT4G31460, CLE5, AT5G42720, AT1G07710, sks14, ADS2,
TRA2, AT2G07742, AT3G60320, AT1G28002, AT1G69250, AT2G15360, CRF10, AT5G47610, BZO1, AT5G46970, CSI1, NIMIN-2, AT3G23960, AT5G65130, TTG2, IPK2a, NIA2, AT3G57800, SHM4, AT2G18938, MCM3, MIR164b, AT2G21655, AT2G39725, AT4G32290,
AT1G52900, BLH5, AT1G36732, AT2G37200, AT1G53285, AT4G32700, ACA1, AT1G21520, AT5G29807, AT2G23700, VPS15, AT5G14880, AT1G67800, AT3G02340, TET7, UBP9, AT5G48510, AT1G01080, IQD26, AT5G33270, AT5G27238, TH7, AT2G39690, AT2G31850, WOL,
AT3G24750, GA2OX4, AT5G15640, AT1G29850, AT1G61920, NAC090, AT2G13851, SRG1, BIG, AT5G19960, AT3G60580, SUS1, AT5G02385, TPPG, AGL95, AT3G04040, AT3G22080, AT5G26260, AT4G11160, AT5G58000, PAC1, ARF1, PPC1, QWRF3, SWEET12,
AT1G35255, AT2G14440, AT2G38820, WRKY69, GSTU9, EDA34, AT4G38660, CSY5, AT5G19700, AT5G48650, AT4G16790, AT5G66658, AT3G43571, ENODL14, AT3G27809, AT1G61260, ABCG34, AT5G40250, AT4G23380, HSI2, WPP1, PAD4, AT1G15130, AT2G11200, AT5G34686,
AT2G27310, AT5G30060, WRKY8, APT3, TAFII59, AT1G35480, AT2G32275, AT3G60760, AT2G11620, AT3G50800, AT2G06760, AT1G70130, ABF4, AT1G69526, AT1G11660, AT1G63410, WAT1, AT2G32020, AT5G49530, AT2G14190, AT5G44550, AT4G11810, AT2G43990, AT2G42910, AT4G25610,
AT5G12970, AT2G35850, LHT1, AT1G43310, RNEE/G, MIR169f, AT3G44980, AT3G43220, AT3G21140, AT3G21330, GlcNAc1pUT2, AT2G11522, ACT9, AT4G08107, AT2G25670, HEC3, ABCB9, RALFL3, DA1, AT1G06360, AT1G42310, AT2G12060, AT5G28465, AT1G72141, AT3G26511,
AT2G19150, AT1G14686, HMGS, PLL4, NAC097, AT5G60650, MIR172a, AT5G16550, AT5G14495, AT4G18840, OPT3, FAO3, AT1G71870, AT4G14730, ATAUX2-11, GATA11, AT5G43066, AT3G02610, AT1G49420, AS1, AT5G23405, AT5G34864, AT1G38149, ERD6, AT5G65685,
AGP1, AT1G78820, RBP47A, EEL, AT1G06580, AT2G13740, SP1L4, AT2G30620, AT3G50376, ABA4, RS40, ASG4, AT5G25590, PP2-B7, AT4G10500, AT3G30280, AT1G65920, AT3G12915, UNE12, AT1G02460, AT5G59450, ADF5, AT3G59070, AT4G10890, CLE45,
AT5G17070, AT1G31910, AT1G29290, AT1G15330, CRF1, AT5G10310, WRKY31, AT4G04601, XTH31, AT3G07290, AT4G04600, AT2G46580, MYB79, HVA22J, ARF4, SWEET3, AT4G15420, MIR172d, AT5G01020, AT2G48030, AT5G37520, AT5G04550, AT1G60820, AT5G11580, AT3G12981,
AT1G44150, PERK1, MMZ2, AT1G29730, SDE3, AT4G19112, AT2G40910, AT2G36690, SK1, AT4G32580, AT1G06840, CRLK2, AT3G59460, AT4G39345, AT4G36370, RHD3, AT3G18773, AT3G22410, AT1G34400, AT2G44930, AT2G05294, AT4G26540, AT3G24790, PSK1, SWEET4,
AT2G10420, GRP17, AT4G13264, AT3G32389, CHX24, AT1G06690, AT4G39790, AT2G31290, AT4G04650, AT1G54310, LUL3, AT3G57500, AT1G45010, AT1G43723, AT3G24460, AT5G20670, AT2G32210, AT4G04315, AT2G01800, AT5G09450, AT2G36340, AT3G63240, AT3G06520, AT1G34440, AT4G27890,
AT4G01895, AT5G38540, A/N-InvC, AT1G47310, AT5G34828, PLT1, AT1G80640, AT5G65925, AT5G32605, AT5G07910, MGT9, AT1G05520, WRKY39, AT2G41233, AT4G19780, AT2G40770, EMB2296, PAT1, AT3G55470, AT3G50610, AT3G20380, AT1G32172, AT4G20095, MYB50, AT4G13590,
AT2G35738, ICDH, AT3G55670, ZFP3, AT1G70420, DML1, PK3, AT4G17998, PG2, AT2G28320, AT1G75810, AT5G46010, AT1G51080, AT5G42405, AT5G67090, AT3G49142, NAC083, BGLU16, AT3G28310, RNS3, AT3G47400, AT2G26865, DBP1, AT2G07160, AT2G22210,
MEE9, AT2G04700, PFK3, AT1G27190, AT1G41870, UPL1, AT5G65920, AT5G64600, AT1G79640, AT5G57580, AT1G68270, AT1G54460, AT2G03700, AT1G05577, ACHT5, PP2-A13, TBL36, DCL3, TPL, AT1G32020, AT2G14660, DDB2, AT2G07791, AT1G60060, AT2G09900,
bZIP5, AT3G55050, LHW, B73, AT5G10650, TGG2, AUX1, CYP711A1, YUC4, AT5G66817, KCS8, AT2G07520, AT5G32690, MCT1, AT4G34588, AT5G41060, AT4G16140, AT1G64890, AT1G08125, POLH, NIP5;1, AT2G30220, AT1G07220, PUM11, AT5G57500,
AT4G03230, AT5G45470, AT3G19100, AT5G60966, AT1G35183, SEP4, AT1G43330, KMS2, AT5G39785, AT2G34730, SHOT1, UGE1, GSTF11, AT1G55475, AT5G22490, AT1G75610, AT5G26300, NUP1, AKINBETA1, AT5G36270, AGP4, RMI1, PGL5, AT5G53144, ATN1,
AT3G61160, AT2G33170, AT4G11940, HMA2, MEF21, AT5G57910, MIR166e, AT2G45540, LCR50, AT4G01410, AT1G31935, P5CS1, LCR19, AT5G44585, AT1G76600, AT5G29058, AT1G20735, CUC1, ACO3, AT1G72200, AT4G19200, AT1G71110, AT2G06750, COBL2, AT3G61790,
AT4G00585, AT4G37690, UMAMIT29, AT2G13760, AT5G24200, AT5G48110, AT1G36650, GA2OX2, AT1G78450, AT5G11130, LTL1, AT5G59540, AT5G39245, AT1G65010, OFP5, MSS1, SCL13, AT2G16270, AT5G62620, AT4G23680, SRF6, AT4G21740, UNE4, AT1G49900, HAT22,
LPR2, AT2G13300, AT4G33160, AT2G17723, FHY3, AT4G01590, AT3G04970, CYP78A9, AT3G14260, AT1G35780, SWEET14, AT5G45790, AT2G26600, AT2G07580, SAC3A, AT2G04110, LINC1, IQD25, AT4G01020, AT5G63135, AT3G17490, AT3G06340, AT5G67020, MIR397a, AT2G16900,
AT1G18660, MYB118, AT1G21830, AT4G35750, AT5G64680, AT1G01115, DEL2, AT1G14345, AT4G26630, AT5G64030, FRS10, YAK1, ATS1, ABCG39, AT5G10040, AT4G13505, SIP1, AT4G39840, HCF136, BON3, AT3G47610, SWEET11, AT4G13990, AT2G04220, MYB28,
RPL, AT1G32650, NTMC2T6.1, AIL5, AT3G22072, AT4G13100, AT1G73890, TBL13, AT5G06570, AT1G16680, AT3G27220, AT5G45700, CVP2, AT4G31000, AT2G47020, SCA3, AT2G15590, AT1G70782, CBF4, AT5G05960, AT2G30460, emb1507, AT5G30532, AT5G28225, AT4G07760,
CID10, AT2G15010, AT3G55672, AT2G46200, EXL2, NDPK2, AT1G36030, AT5G36226, AT1G59885, YSL8, AT5G35560, HAT3, NIH, AT3G21390, AT5G63630, AT1G33250, XYP2, AT5G33370, RAD51B, AT1G70810, AT1G47610, AT3G62790, TBL22, AT1G11210, AT1G17680,
AT2G28310, SYP42, UGT76C2, AT5G33315, BGAL3, ABCI20, AT1G18610, CSA1, AT2G21310, HDG1, RGLG2, AT5G20160, AT1G26720, AT1G60670, AT3G52490, ABCB22, AT2G03932, HIS4, AT3G19274, MIR160c, AT4G32140, AT3G44220, AT1G30660, AT2G01008, HB-2,
AT5G52430, AAE3, AT5G38160, AT4G08230, DAR2, AT4G26620, TRM13, AT3G61898, AT1G49960, AT2G32000, AT3G28580, AT3G57310, SHP1, AT1G43730, AT5G38820, TED4, HOL3, HAI3, AT1G77890, SADHU8-1, AT4G02200, BOB1, AT2G43795, HIPP25, ILL6,
AT2G28460, AT5G21535, AT5G25102, WOX4, AT2G45670, AT2G17880, AT4G14990, AT5G20120, VOZ1, LOG5, AT3G25870, ENODL18, MAN1, AT1G50450, ATHB-15, ACL, CTR1, GSL1, AT4G03835, AT1G24095, AT3G09850, AT5G08139, NTL, RTFL2, PME31,
AT1G32030, AT2G25730, AT3G52285, BHLH100, AT5G54980, UBP1B, AT3G59580, SMO1-1, AT3G46086, AGO10, AT5G34880, EXPA13, AT4G05550, DRNL, JAR1, AT3G29720, ARF17, LARP6a, PLC8, AT4G11790, CB5-D, AT3G06160, AT1G21320, AT2G31820, POLGAMMA2,
AT2G21905, DAZ1, CLE41, AT1G77090, AT3G51950, AT3G21610, KUP9, AT5G05230, AT2G43230, DIN10, INP1, AT1G58025, AT3G43850, AT3G47370, AT1G66360, AT5G62260, AT3G59450, AT3G32023, AT3G31310, UPL4, AT5G16010, AT3G21480, WRKY27, AT3G26490, FAF2,
CYP89A2, AT4G01985, SARK, XYL1, ARR4, AT4G14622, AT2G26230, AT1G31319, CYP79B3, ATMPK13, EXPA9, AT5G23360, AT1G36485, MES15, 3BETAHSD/D1, ACHT3, AT5G49525, CRF12, AT5G53750, AT3G16350, ABCC13, AT4G21895, AT4G07430, AT1G30925, PAP2,
AT2G25910, AT5G15660, RSH1, AT1G75510, GulLO2, AT4G19950, AT1G15015, AT1G43150, POL, FMO, SBH1, AT5G58030, NAC073, ERD3, AT4G16560, UBC6, AT4G18250, AT5G15560, AT2G19160, AT1G51520, ACLB-1, AT2G41250, ACA2, AT4G04200, TXR1,
AT1G57610, AT2G44660, AT2G17850, RALFL12, AT2G19700, AT2G16200, TPPF, CP1, AT4G04670, AT4G11211, AT1G47625, AT3G07310, GR-RBP3, KUP6, AT1G25472, scpl20, MYB101, AT5G39240, TOC132, AT4G12917, ABA2, LUP1, NDT1, EDA14, SRS5,
CID12, AT4G34320, ZF14, AT3G30582, AT3G13800, AT3G28700, AT2G15740, AT2G36200, AT5G16520, AT1G36200, AT4G30820, AT3G19460, AT3G62988, AT2G15020, HAT14, AT2G06450, AT1G53330, AT2G14270, AT3G50010, AT2G07521, AT5G48385, AT1G48330, CLE44, AT4G35530, AT4G21500,
AT3G22136, HBI1, LCR41, EMB2369, CLE11, AT3G16660, FRA3, AT4G16008, AT5G15300, AT5G23100, GATL3, AT1G68920, AT2G40390, AT1G07128, SPL15, CLC-D, AT2G11010, AT5G56430, AT3G43890, SPS1F, ABCB27, AT3G61820, AT5G52820, AT2G23300, RDR2,
AT1G22060, SRF8, AT2G13750, CYP97B3, AT1G53635, AT2G26470, EFE, AAE16, AT5G42200, NSP1, AT1G20220, AT5G18980, AT5G58575, AT3G28800, AT3G10930, MUM2, AT3G43546, SIG2, AT4G16800, AT5G53090, AT5G49250, PAP25, FK, COL4, AT5G56040,
LCR40, AT5G25050, TLL1, AT5G05795, WRKY23, AT3G21950, AT5G25757, AT4G04972, AT5G58530, AT1G23440, GIS2, CYCT1;4, AT3G44935, ABCC12, AT2G39870, AT5G54410, AT1G50880, AT5G50350, AT4G19750, AT1G73850, AT4G01180, AGL71, AT2G37975, AT1G42700, AT1G53180,
RVE2, UBQ12, AT1G70990, AT5G33405, THO5, RIE1, AT1G29660, AT5G45690, 4CL1, AT3G53950, NAF1, AT4G08430, AT1G34660, FAH1, AT3G12545, AT2G34590, AGB1, AT4G13259, EMB3105, AT1G69420, AGD6, LCR15, AT5G32654, AT5G58495, IPK2BETA,
AT3G25610, ENODL20, SFP2, RPS28, AT5G67350, NRPB6A, AT5G36260, RCAR1, MBD9, AT1G30090, ABCB2, AT2G22050, AT3G20015, AT3G57200, AT2G30780, SIM, AT2G18590, MLO10, AT1G19840, AT3G55290, AT5G46850, LOX4, AT4G03260, AT5G65687, HB2,
AFP3, AT5G16030, AT4G34975, AT5G67200, LCR43, AT3G31915, AT4G09170, AT3G44245, AT2G45590, AT5G15270, AT1G51340, AT3G13480, BPM1, AT1G50732, AT2G42990, AT5G46200, CNGC13, RABG3A, KAN2, AT3G28925, BETAG4, AT5G28600, AT3G17100, MES7, AT5G24990,
AT5G66950, AT4G31640, AT1G03590, AT4G11450, AT1G72580, AT3G14240, MSL10, AT1G34160, AT3G18470, LCR29, AGL62, AT3G48131, AT3G14870, AT5G26290, AT1G28007, AT4G29654, AT1G51355, GPAT3, AT1G10900, PUM13, AT1G74940, AT3G26020, XTH16, AT3G21770, AT1G10385,
PIL1, AT1G75230, AT3G14200, EMB1080, AT3G42130, AT3G59150, AT1G32930, AT4G16748, EME1A, AT2G28780, AT3G57600, AT1G34047, PAP20, AT4G31290, STY46, AT2G23960, AT1G49370, LOG6, GALS2, AT1G63740, AT1G19835, AT5G57330, AT4G15620, MYB109, 4CL5,
AT3G50810, AT4G07696, AT1G28160, HA9, AT1G61667, U3B, AT1G19600, AT3G43900, AT3G04050, AT4G16580, AT4G23390, AT3G44970, ICK5, XTH10, AT4G15990, AT3G10460, AT3G51340, MAPKKK9, AT5G53140, ACR1, AT2G10537, AT1G11030, PEI1, MC8, ALDH2B7,
AT1G13605, AT2G04037, AT3G25470, AT4G36180, PXY, AT5G36296, ALDH2B4, AT5G46295, PUX4, ABCG5, CYCD4;1, AGL36, AT1G12015, SWEET9, ELF4-L2, AT1G58590, AT1G48870, AT5G49015, AT3G29187, AT5G53570, AT2G10975, LEW1, AT2G26050, AT5G06810, BUB3.2,
WRR4, SCPL9, AT3G26880, NRT1.8, RABA1g, AT1G14480, AT5G58410, RPP8, PHT1;2, AT2G34150, AT5G15870, AT4G04632, AT5G28052, AT1G31245, AT1G55800, AT1G12720, BMY3, AT1G71680, AT1G61360, CYP710A1, AT5G11250, SWEET10, AT1G47860, AT5G36903, AIL7,
AT5G65240, AT3G06770, CRT1, GIS, CYP722A1, RBP47C, AT1G71070, LSH10, AT5G14790, KNU, AT2G04750, emb1379, AFP2, AT5G17340, MMT, RPL12-B, FAF4, AT1G47460, AT1G63750, PHT1;1, AT2G13840, AT3G45210, AT1G62210, LBD11, AT4G07970,
AT2G29920, AT4G11170, AT2G27315, AT1G47405, AT3G15720, PKp3, ZIF1, AT2G01060, AT3G25130, AT5G05830, eIF6A, AT5G44470, AT2G34140, AT2G15150, HCF164, AT1G65240, AT3G51870, AT5G56790, GSTL3, NAPRT1, PUB22, COR27, AT5G40270, HSF1, NFU1,
AGD9, AT3G14517, AT3G19330, AT2G02870, AT1G48670, AT1G15450, ASPG1, MYB84, HA1, AT2G45630, AT5G46013, AT5G55380, GLU1, PLA2-ALPHA, AT3G31440, AT2G39300, AT1G02391, AT1G51570, AT5G38035, AT1G54240, AT4G08039, AT5G01881, TLP9, AT3G42830, EXT4,
AT3G15260, SLP3, AT1G65150, OVA4, AT5G43960, ATRX, RIC7, AT3G28850, AT2G34238, SUS3, PIPK10, CYS1, AT5G02590, AT3G57400, AT5G06010, AT3G49480, AT2G16710, AT1G70640, AT4G08340, AT2G16580, AT3G46110, AT1G14630, HIT3, AT1G52190, BSK6,
PA200, AT4G36460, AGL42, SVL1, COL5, AT4G33960, AT1G23950, AT2G47250, SNAP29, AT2G34670, AT2G27228, AT5G50801, AT1G11915, AT5G28823, AT5G59020, AT1G49850, AT3G62060, AT1G58037, AT2G24255, AT5G51270, AT2G16340, AT3G59350, AT4G12050, AT1G59722, AT5G04750,
AT1G69252, AT3G28780, IDD7, AT5G25500, HA11, AT5G24220, AT4G08280, CYP76C3, CAD1, AT5G22620, AT1G01260, AT3G24518, AT4G29240, PMD2, SVP, AT1G55200, CYP735A2, WHY3, AT3G12910, AT2G38410, BLI, AT1G12500, UGE3, CNGC15, AT2G22930,
CLC-B, AT5G28232, AT4G07693, AT2G44360, AT4G09770, CYP708A2, BZIP60, AT3G17940, AT1G30740, AT1G31355, SBT4.12, BPEp, AT5G15790, AT4G23120, AT4G19110, CYP71B21, RLP18, AT2G07835, AT2G19360, UMAMIT30, GSL8, AT2G03010, ECA1, AT4G02620, NF-YC8,
TLP7, DL3, BBX31, AT1G31310, AT1G35500, MMZ3, AT5G12470, ATMYC1, AT1G76994, AT1G77682, AT5G14770, ERF15, AT5G37875, AT5G65590, AT3G56720, AT4G36945, BCP1, emb2731, AT1G09410, MYB25, AT4G14920, AT4G17800, AT1G10652, AT3G15800, LHCB2.1,
AT1G14990, AT2G40116, AT3G06890, AT2G37050, bZIP2, AT4G04000, AT3G62260, BR6OX2, HSP91, ALL1, NIK1, PFK7, AT3G63233, AT4G03120, RRP41, WOX1, CLH2, ATOZI1, TRM27, SRS6, AT5G28700, PIRL4, AT4G39753, AT1G23790, SWN,
AT2G05914, scpl22, AT1G70080, AT3G27800, AT3G26235, AT4G22545, AT1G02750, CAM1, AT4G18630, AT1G15650, AT5G26673, AT5G28662, AT2G42700, PUM12, PSD1, AT1G19430, AT4G27415, PCN, AT2G07716, AT4G21920, AT2G47150, YSL5, AT2G25482, WAK1, CYCP4;1,
AT1G80690, AT1G31370, BPA1, AT4G10265, AT2G48160, AT1G43270, AT3G50640, AT1G30600, AT1G04320, RALFL4, AT3G30700, bZIP42, AT5G28865, CHX18, AT5G61412, AT5G48560, AT5G52770, SDG16, AT3G30456, AT1G36740, AT3G59926, RTNLB3, AT1G64920, AT4G08960, AT3G47130,
PMEAMT, AT2G03420, AT3G53550, AT2G22426, AT2G41910, TMT1, AT2G03936, ALPHA DOX2, SNRK2.10, AT3G04020, UBP11, AT5G47160, AT1G03280, ARC5, TOR, AT1G74458, CCP2, AT3G25660, AT1G55550, AT1G48598, emb1692, PAA1, AT5G52901, VAMP713, AT5G23830,
AT3G15670, AT1G19480, AT4G37950, BCA3, ARL2, ABCG25, AT1G54950, AT4G11320, PAR2, AT5G53830, AT3G45810, NRAMP2, AT4G21745, AT1G62870, AT2G19300, VTE5, ABCG41, AT1G61390, AT4G01575, MIRO1, AT5G23180, AT1G42460, SUF4, MEE59, AL1,
MEE23, AT3G29620, AT2G03250, AT5G03620, AT5G38760, EICBP.B, AT3G02480, ITPK4, AT4G27560, AT3G25910, AT3G51632, AT3G54780, AT3G44080, AT5G57391, NEK2, AT4G39985, AT5G37480, AT4G19510, AT5G49990, AT2G04820, AT5G20840, AT5G08660, MBD7, C/VIF1, AT4G00840,
AT5G03610, AT2G23680, PIP5K9, AT5G35794, AT5G45920, AT4G03823, AT5G31302, ERF104, AT1G03040, AT1G53640, AT5G20736, AT4G31030, LrgB, AT1G79420, AT3G59370, FMO GS-OX3, AT1G20800, AT4G09160, AT1G64450, AT1G02890, AT1G09250, DRIP2, AT1G31050, AT1G04360, AT4G03540,
AT3G22022, AT2G11410, AT3G07010, AT3G29510, AT3G59068, Phox4, AT1G16940, ABCA11, CLE19, CML11, UAP56a, FDH, AT4G13720, AT1G72490, AT3G13062, AT1G45180, AT5G59990, AT5G45280, AT5G45570, CHIL, AT4G10370, ELIP2, AT2G15170, AT5G09462, AT1G60310,
RBOHB, AT1G01320, AT3G45570, PFK5, AT2G37420, CPK29, AT5G52050, AT3G07320, AVA-P4, AT4G39040, AT1G62480, AT1G09980, AT2G13115, scpl10, UNE10, AT4G00960, VLN4, AT1G79980, SAPX, AT3G33076, STM, AT1G13920, AT2G12610, AT4G24420, AT3G41761,
AT5G42210, AT4G22490, AT1G43040, AT2G05240, AT5G28260, QUL1, AT2G04090, LOG1, AT3G02370, AT4G07706, AT5G41140, AT5G44630, AT1G77525, GPP1, NF-YA2, GATA15, AT4G00880, AT3G13680, AT5G50760, AT2G13990, AT2G37930, AT2G23950, AT1G57760, MLO6, AT2G27229,
AT1G68380, PMT1, AT2G26030, AT5G18260, AT4G00270, AT3G44470, PIP5K1, AT2G10614, AT5G46915, AT3G18580, BRG2, AT1G23070, AT1G60070, AT4G22730, AT2G14420, BGAL9, RUL1, PDE331, SCL14, CRF11, CRR1, AT3G03510, AT1G68350, AT1G60095, AT5G21378,
AT1G53625, FDM1, AT2G46100, AT4G25620, AT2G01023, AT1G65780, POP2, AT5G05030, AT1G63855, AT4G17390, AT5G45200, AT4G29920, EB1a, AT5G39870, AT5G64343, AT3G18700, AT1G03820, TBL39, RS41, MEE55, BXL1, AT1G35461, AT3G12320, AT3G44410, AT2G16575,
AT4G07890, AT2G06140, MT2B, AT5G37930, AT5G42610, AT3G42940, AT1G76460, SPP2, AT5G16230, ROC1, AT1G35370, ADT4, GASA5, AT3G41345, AT1G02360, AT3G31903, PSBP-1, AT3G55720, AT2G11005, CLE18, AT3G44950, AT3G23633, AT4G23370, RIP4, AT3G44610,
AT1G09050, HMG1, TTL4, AT1G68390, AT2G28690, AT1G36927, AT5G65660, AT1G44120, APT2, AT5G67120, AT3G15470, CAT2, AT5G49120, AT4G10190, IBR5, SERK1, AT4G02410, ACS7, UGT75B1, AT1G77480, ROPGEF14, AT4G17585, AT5G03460, TPR2, AT1G76250,
AT3G11280, AT5G44582, RAN1, AT1G48090, MES1, AT5G39205, AT1G68140, AT2G23710, AT2G03790, Fh5, PSY1R, AT4G27340, AT2G36320, AT1G29740, RIP3, XTH9, AT3G29800, MIR842, SCY1, MLP31, AT5G40630, AT4G08170, IQD12, TTA1, AT5G45210,
AT3G01750, MYB61, AT1G10690, AT4G03010, AT1G72416, AT4G12060, AT3G52260, AT4G08275, AT4G27900, AT3G33055, AT4G35720, AT1G61600, AT1G74750, AT5G11020, AT1G78500, AT4G08630, AT4G18720, AT1G52560, AT1G72140, AT1G76280, LCR82, AT5G55550, AT5G22850, AT3G27210, AT2G34190,
AT2G24700, AT3G25640, AT3G30211, AT3G09160, AT5G66550, IDN2, AT5G06020, AT2G05590, ARI10, AT1G07190, STI, OXP1, AT2G28315, AT5G65340, HIPP21, AT4G09070, AT3G59930, LSM1B, AT5G60730, AT1G77310, AT2G39795, AT5G67265, MYB53, ARO1, CYP71A16
